Gene list: PMC7438493-41419 2020 2884 MOESM10 ESM.xlsx-EVT Markers-FGFR2 FGFR2
Species: Homo sapiens
Database: Enrichr library Rummagene kinases
Study: PMC7438493
Set type: gene sets mined from supplementary tables of open-access papers
Resource: https://rummagene.com/

Genes (46):
ADAM12, ADM, ASCL2, BZW2, C1QTNF6, CA2, CAPN6, CCNB1, CCNE1, CD9, CDKN1C, CKS1B, DIO2, EBI3, EFNA1, FLT1, FN1, FSTL3, FZD5, GCSH, HAPLN3, HPGD, IGF2, ISM2, ITGA1,
ITGA5, JPT1, KRT19, KRT8, LY6E, MFAP5, MMP2, MT1X, MT2A, NOTUM, PGF, PPP1R14B, PRSS8, PTPRF, QSOX1, SLC16A3, SLCO4A1, TAGLN2, TFPI, TPM1, TUBA1C
